Organism: Drosophila melanogaster
Source: Alliance of Genome Resources disease annotations
Evidence codes: IEA electronic annotation

Associated genes (1):
- CG1847 (uncharacterized protein): implicated via orthology, IEA based on AIPL1 (Hsa), Aipl1 (Mmu)

Disease: Leber congenital amaurosis 4
A Leber congenital amaurosis that is characterized by a relatively severe phenotype, with maculopathy and marked bone-spicule pigmentary retinopathy in most and keratoconus and cataract in a large subset and that has material basis in mutation in the AIPL1 gene on chromosome 17p13.
Identifier: DOID:0110332
Synonyms: amaurosis congenita of Leber, 4; LCA4; Leber congenital amaurosis, type 4
Parent terms: is a autosomal recessive disease; is a Leber congenital amaurosis
